Organism: Mus musculus
Source: MSigDB 2026.2.Mm, Mammalian Phenotype Ontology

Members (12):
- Gpx3 (glutathione peroxidase 3)
- Septin5 (septin 5)
- Mxra7 (matrix-remodelling associated 7)
- Rgs18 (regulator of G-protein signaling 18)
- Adora2a (adenosine A2a receptor)
- Vasp (vasodilator-stimulated phosphoprotein)
- Ptgs2 (prostaglandin-endoperoxide synthase 2)
- Svil (supervillin)
- Prkcq (protein kinase C, theta)
- Pdlim1 (PDZ and LIM domain 1 (elfin))
- Gdf15 (growth differentiation factor 15)
- Alox12 (arachidonate 12-lipoxygenase)

Set: MP_INCREASED_PLATELET_AGGREGATION
increase in the ability of one platelet to one or more other platelets via adhesion molecules
Exact source: MP:0009586
